Organism: Mus musculus
Source: TransmiR v3, ChIP-seq

Level 1: binding at a predicted promoter (2):
mmu-mir-1843a mmu-mir-6236

Transcription factor: Mrtfb (myocardin related transcription factor B)
